# GOBP_REGULATION_PROTEIN_CATABOLIC_PROCESS_AT_SYNAPSE

Organism: Mus musculus
Source: MSigDB 2026.2.Mm, GO biological process

regulation protein catabolic process at synapse

Members (17):
Cblb, Cul3, Egln1, Klhl17, Mib2, Nedd4, Nedd4l, Pin1, Plekhg5, Plk2, Prkn, Rab26, Traf6, Trim3, Ube2n, Usp5, Vhl

Exact source: GO:0140250
